Organism: Homo sapiens
Source: DSigDB
Evidence: PubChem bioassay activity

Targets (1):
- VDR (vitamin D receptor): Potency 3.1623 uM

Compound: Furathiocarb
